Organism: Caenorhabditis elegans
Source: WormCat

Genes (11):
- T26E3.6 (DUF7107 domain-containing protein)
- csn-6 (COP9 signalosome complex subunit 6)
- csn-4 (COP9 signalosome complex subunit 4)
- csn-5 (COP9 signalosome complex subunit 5)
- Y92H12A.2 (E3 ubiquitin-protein ligase;HECT-type E3 ubiquitin transferase)
- ubc-12 (NEDD8-conjugating enzyme ubc-12)
- csn-1 (COP9 signalosome complex subunit 1)
- ned-8 (Ubiquitin-like protein NEDD8)
- csn-3 (COP9 signalosome complex subunit 3)
- ula-1 (NEDD8-activating enzyme E1 regulatory subunit)
- csn-2 (COP9 signalosome complex subunit 2)

Category: Proteolysis proteasome: NEDD
